microRNA set: EML6
Species: Homo sapiens
Database: miEAA, miRTarBase mature

microRNAs (14):
- hsa-miR-192-5p
- hsa-miR-215-5p
- hsa-miR-302b-5p
- hsa-miR-302c-5p
- hsa-miR-302d-5p
- hsa-miR-3143
- hsa-miR-543
- hsa-miR-548a-3p
- hsa-miR-548ar-3p
- hsa-miR-548az-3p
- hsa-miR-548e-3p
- hsa-miR-548f-3p
- hsa-miR-5582-3p
- hsa-miR-6759-3p
